# Ohdo syndrome, SBBYS variant

Organism: Danio rerio
Source: Alliance of Genome Resources disease annotations
Evidence codes: IEA electronic annotation

A Ohdo syndrome that is characterized by blepharophimosis, ptosis and intellectual disability and that has material basis in heterozygous mutation in the KAT6B gene on chromosome 10q22.

Associated genes (1):
- kat6b (lysine acetyltransferase 6B): implicated via orthology, IEA based on KAT6B (Hsa)

Identifier: DOID:0060290
Synonyms: blepharophimosis and mental retardation syndrome, Say-Barber-Biesecker-Young-Simpson type; blepharophimosis-intellectual deficit syndrome, Say-Barber-Biesecker-Young-Simpson type; blepharophimosis - intellectual disability syndrome; blepharophimosis-intellectual disability syndrome, SBBYS type; mental retardation-unusual facies-hypothyroidism; Ohdo Syndrome, Say-Barber-Biesecker Variant
Parent terms: is a congenital hypothyroidism; is a Ohdo syndrome; is a Facies; is a Joint Instability
